# Demyelinating macrophage, Brain

Organism: Homo sapiens
Source: CellMarker 2.0
Tissue: Brain
Condition: normal

Marker genes (4):
- CD68 (CD68 molecule): experiment (PMID 31368890)
- PTPRC (protein tyrosine phosphatase receptor type C): reported as CD45; experiment (PMID 31368890)
- PLP+: experiment (PMID 31368890)
- HLA: experiment (PMID 31368890)

Papers: Multiplexed imaging of immune cells in staged multiple sclerosis lesions by mass cytometry. eLife 2019 (PMID 31368890)
